Organism: Homo sapiens
Source: Harmonizome dataset Pathway Commons Protein-Protein Interactions
Set type: interacting protein
Association: protein-protein associations from low-throughput or high-throughput protein-protein interaction data
Measurement: association by data aggregation

Genes (5):
HNF4A, RNF2, UBC, IRAK3, SIRT7

Gene set: NSA2
NSA2 ribosome biogenesis homolog (S. cerevisiae). This gene encodes a nucleolar protein involved in cell cycle regulation and proliferation. This gene was identified based on sequence similarity to a highly conserved Saccharomyces cerevisiae gene encoding a pre-ribosomal protein, which is involved in large ribosomal subunit biogenesis. The encoded protein is found at elevated levels in diabetic nephropathy. Alternative splicing results in multiple transcript variants. Several related pseudogenes have been identified. [provided by RefSeq, Nov 2012] (NCBI Entrez Gene Database, 10412)
Link: http://www.ncbi.nlm.nih.gov/gene/10412
